Organism: Homo sapiens
Source: Probes & Drugs

Targets (4):
- DDR1 (discoidin domain receptor tyrosine kinase 1): inhibitor; biochemical pActivity 7.27; cellular pActivity 7.64
- DDR2 (discoidin domain receptor tyrosine kinase 2): inhibitor; biochemical pActivity 9.12; cellular pActivity 7.74
- MAPK11 (mitogen-activated protein kinase 11): inhibitor; biochemical pActivity 7.35; cellular pActivity 6.71
- MAPK14 (mitogen-activated protein kinase 14): inhibitor; biochemical pActivity 8.21; cellular pActivity 6.9

Compound: SR-302
